# HES5 (hes family bHLH transcription factor 5)

Organism: Homo sapiens
Source: ChEA3 tissue library, circulatory
Content: genes co-expressed with the factor in samples of this tissue

Co-expressed genes (300):
MTCYBP4, CCL3L1, CCL18, HLA-DRB7, TXNP3, DPYS, RP11-758G22.1, SLC4A10, HSPE1P1, HIGD1B, CD300LF, RP11-471J7.1, RP11-686D22.10, SPP1, RP11-368J21.3, RP11-294J22.5, UNCX, TRAV6, RP3-369A17.6, RP11-361A23.2, RP11-134E15.2, MTCO2P2, SLC22A1, MMP7, FTLP2,
RP11-65B23.3, LY86, MRPS36P1, GNLY, RP11-404F10.6, ECRG4, ARC, HMGB1P21, RP11-807C20.2, MOGAT1, PLA2G7, CDH16, DNAI2, CSF2, OSM, FOLR2, HCAR3, RP11-817O13.1, RP11-251G23.2, TMIGD3, DLX5, ZNHIT1P1, MRPS10P1, RP3-468K18.5, MMP12,
APOC1, CD80, FTL, CCL3L3, NCF4, NRBF2P3, TSLP, AC109638.1, RPL21P38, RP11-3J10.7, TIMCCP1, KRTAP3-2, EAF2, RP11-419L20.2, TYROBP, NMB, FCER1G, FTLP8, NFKBIA, FTLP3, SNX10, MAP3K8, TIMM8BP2, CA2, CD83,
XCL2, AC079199.2, GADD45B, CSTB, RP11-416L21.2, CAMTA1, DNAJB1, TRGJ1, TRGJ2, KLF10, FTLP1, NACA3P, MFSD2A, NDUFC2-KCTD14, KMO, HEATR9, HES1, ATP5PF, UBASH3A, TM4SF19-DYNLT2B, MMP9, CASKP1, BAALC, RP3-477M7.6, SNRPGP14,
HSPE1P3, FTLP5, ZNF177, CCL3, SDS, LAMTOR5P1, PSMC1P5, TXN, RP4-765C7.2, RP11-692N5.2, CCDC152, HMGB1P3, CLLU1-AS1, CTC-554D6.1, ANKRD49, CXCL2, SLAMF7, AKR1D1, LILRA4, RP11-333E13.2, CXCL3, C1QA, TMIGD2, TRGC2, THEMIS,
AK6, KRT17, RPL21P12, CALHM6, TTC32, RWDD4P2, FABP5P12, MS4A4A, BCL2A1, CCRL2, APOE, CAMP, RP11-12A2.1, PRR13P7, IGSF6, TDO2, HSPA1A, POMP, WTAP, KLRB1, RP11-272G22.3, LRRC69, MTND1P23, HS3ST2, GEM,
C1orf54, HEY1, SLC31A2, MTND6P12, CTSS, VMO1, MREG, SIGLEC12, HSPD1P6, CH17-8C20.5, CCL26, ADAM30, RPL5P34, CCDC110, SRPK2P1, HLA-DMA, OVOL1, CD72, RP11-252I14.1, COX7A1, S100A3, APOC4-APOC2, TBXT, DNAJC19P9, RP11-64C12.7,
FAM177A1P1, CCL20, RPS7P3, TMEM26, FABP5P6, TIPARP, MAP1LC3B2, AIF1, MTCO1P4, PTTG2, CLIC4P1, G0S2, LAMTOR3, MED30, GMFG, CMA1, TRAV23DV6, RPEP5, BHLHE22, KRT18P46, AC131056.6, TM4SF19, OR7A1P, SNRPGP20, MTCO2P4,
RP11-12K11.1, KRTAP4-2, TRBV6-2, GRP, AC104306.4, RP11-278L15.3, RP11-96F8.1, TZMP1, RPL21P32, RP11-5P18.1, AC008074.1, MFSD6L, MTND6P18, CH17-219N22.1, ATP5MK, CYCSP48, PAGE5, AC008834.2, TMEM95, TRGV1, OTOA, RP11-200A13.1, RHOQP3, RP11-568J23.7, RP11-163O19.10,
HSPE1P4, CHCHD2P4, ELOCP21, EIF4A3, RP11-866E20.1, IGFLR1, RP3-468K18.7, PRSS2, WDR95P, CTD-2060F24.1, SPINK1, RP11-471L13.3, CRYGA, SNRPGP6, PTPRO, FCAMR, KLRF1, RP11-505O17.1, TRBV3-2, CD3D, ZFAND2A, RP11-496I2.4, MTND6P32, CLVS1, LYSMD4,
DDX43, MRPS21P2, RP11-297K7.1, GCHFR, CHRNA6, TPPP3, GFRA4, TRAC, SPTLC1P2, TRIM36, VAMP8, IFI30, OR51E1, CD300LB, RARRES2P5, RP1-169I5.4, RP11-481K16.2, RPS27P5, SRIP1, CYCSP17, CCL4, CCNHP1, FOS, MTND6P15, ADAMDEC1,
CYP7A1, HLA-DRB3, ZNF267, CAGE1, MRPS18C, RNASE2, CTD-3148I10.9, RP11-802O23.4, MT1P3, GGTA1P, SEC63P1, RPS23P8, DAO, EGFL6, RP11-1084A12.1, RP4-758J24.4, MTND6P9, LAMTOR5, TNFAIP8, TRAT1, RP11-1217F2.17, RARRES2P3, ZMYM5, HSPA1L, TMEM70
